# embryonic digestive tract development

Organism: Homo sapiens
Source: Harmonizome dataset GO Biological Process Annotations 2023
Set type: biological process
Association: gene-biological process associations from curated gene annotations
Measurement: association by literature curation

The process whose specific outcome is the progression of the gut over time, from its formation to the mature structure during embryonic development. The gut is the region of the digestive tract extending from the beginning of the intestines to the anus. (Gene Ontology, GO_0048566)

Genes (20):
PCSK5, TGFB2, STRA6, SIX2, NIPBL, GLI2, RARB, ID2, FOXF1, RBPMS2, TNF, CXCL8, TCF21, SALL1, SOX11, GLI3, RARRES2, PKDCC, PDGFRA, FGFR2

Link: http://amigo.geneontology.org/amigo/term/GO_0048566
